# Klf11 (Kruppel-like transcription factor 11)

Organism: Mus musculus
Source: TFLink, small-scale evidence

Targets (1):
- Ins2 (insulin II): inferred by curator [TRRUST]; PMID 29087512, 21592955
